GO term: zonula adherens assembly
Species: Caenorhabditis elegans
Database: Gene Ontology annotations
Description: Assembly of the zonula adherens, a cell-cell adherens junction which forms a continuous belt near the apex of epithelial cells.
Identifier: GO:0045186
Parent terms: is a adherens junction assembly; part of apical junction assembly
Aspect: biological process
Evidence codes: IMP mutant phenotype

Genes annotated directly (1):
- dlg-1 (Disks large homolog 1): involved in, IMP PMID:11161560
